Organism: Xenopus tropicalis
Source: Alliance of Genome Resources disease annotations
Evidence codes: IEA electronic annotation

Associated genes (1):
- aldh18a1 (aldehyde dehydrogenase 18 family member A1): implicated via orthology, IEA based on ALDH18A1 (Hsa)

Disease: hereditary spastic paraplegia 9A
A hereditary spastic paraplegia that has material basis in autosomal dominant heterozygous mutation in the ALDH18A1 gene on chromosome 10q24.
Identifier: DOID:0110824
Synonyms: AD-SPG9A; autosomal dominant complex spastic paraplegia type 9A; autosomal dominant spastic paraparesis; autosomal dominant spastic paraplegia 9A; bilateral cataracts, gastroesophageal reflux, and spastic paraparesis with amyotrophy; cataracts, motor neuronopathy, short stature and skeletal abnormalities
Parent terms: is a autosomal dominant disease; is a hereditary spastic paraplegia; is a cataract; is a Growth Disorders
